Organism: Homo sapiens
Source: Harmonizome dataset HMDB Metabolites of Enzymes
Set type: metabolite
Association: protein-metabolite associations by manual literature curation
Measurement: association by literature curation

Genes (39):
B3GALT5, B3GNT5, CD1A, CD1B, CD1C, CD1D, CD1E, CPTP, GBA2, GBGT1, GLTP, GLTPD2, GM2A, GPAA1, LBP, NPC2, PIGA, PIGB, PIGC, PIGF, PIGG, PIGH, PIGK, PIGL, PIGM,
PIGN, PIGO, PIGP, PIGQ, PIGS, PIGT, PIGU, PIGV, PIGW, PIGX, PIGY, PIGZ, PLEKHA8, PLEKHA8P1

Gene set: Ganglioside GD3 (d18:0/18:0)
Link: http://www.hmdb.ca/metabolites/HMDB11859
